peroxidase activity
Homo sapiens, miEAA, miRPathDB GO Molecular function mature

microRNAs (2):
hsa-miR-4674, hsa-miR-521
